primary hypertrophic osteoarthropathy
Danio rerio, Alliance of Genome Resources disease annotations

A condition chiefly characterized by thickening of the skin of the head and distal extremities, deep folds and furrows of the skin of the forehead, cheeks, and scalp, SEBORRHEA; HYPERHIDROSIS; periostosis of the long bones, digital clubbing, and spadelike enlargement of the hands and feet. It is more prevalent in the male, and is usually first evident during adolescence. Inheritance is primarily autosomal recessive, but an autosomal dominant form exists.

Identifier: DOID:14283
Synonyms: clubbing of digits; COA; cranioosteoarthropathies; Cranioosteoarthropathy; Digital Clubbing, Isolated Congenital; hereditary acropachies
Parent terms: is a bone disease; is a syndrome; is a arthropathy; is a genetic disease
Evidence codes: IEA electronic annotation

Associated genes (3):
- slco2a1 (solute carrier organic anion transporter family, member 2A1): implicated via orthology, IEA based on SLCO2A1 (Hsa)
- zgc:56585 (zgc:56585): implicated via orthology, IEA based on HPGD (Hsa)
- hpgd (15-hydroxyprostaglandin dehydrogenase): implicated via orthology, IEA based on HPGD (Hsa)
